THAP1 (THAP domain containing 1)
Homo sapiens, ChEA3 tissue library, hematopoietic

Content: genes co-expressed with the factor in samples of this tissue

Co-expressed genes (300):
EPB41L5, TGIF2-RAB5IF, RPL18AP17, AC090625.1, DLG3, NKAIN4, RPL12P29, ATP5MF-PTCD1, GS1-542M4.3, TNPO1P1, PDP1, AC087350.1, SEMA6A, RP5-933K21.2, CTB-23I7.2, SAR1AP4, RP11-158C21.3, RP11-504P24.3, RP11-1006G14.3, RNFT2, KCNMB3, VDAC1P7, RPL5P31, DDX6, AKR1C6P,
GPR18, GLRXP3, RP4-580O19.2, UBE2D2, RAB18, RP1-138B7.4, CLCN6, MED8, BTN3A3, NCAPD3, STX6, CTB-47B8.1, MIER3, LCN6, RP11-611O2.3, TMEM168, ACTBP9, CDH12P1, CDH12P3, RP11-974F13, TARDBPP2, VDAC1P2, AC105342.1, TTC41P, ALKBH1,
RBBP4P2, CTD-2062A1.2, PLCL2, MRPS5P3, EIF2B5, NDUFA5P1, ZC3HAV1, CTNNB1, RP11-274J15.2, AFG1L, RP11-91A18.1, AC005154.7, NR2E3, SLC41A1, KRT8P41, CEP76, NUS1P3, UNC45B, VDAC1P10, RP4-590F24.1, EVL, TCAP, PPIAP23, VDAC1, GOLM2P1,
FDPSP6, ATG9A, RESF1, LMF1, EIF5AL1, KRT71, FABP5P11, RP11-364P2.2, RP11-140C5.3, RP11-5P22.1, RP11-467L13.5, ALG9, EIF3IP1, PLN, UBA52P7, HNRNPH1, MED13, NDUFA5P12, TUBB4BP4, AC019178.2, PRAMEF1, ZNF428, SPAG17, GATD3, CACNB3,
YWHAH, EIF2A, PUM2, SNW1, GTF2IP20, RP11-481E4.1, OTUD7A, IFI35, YWHAZP3, TM4SF19, RPS7P11, RPL35AP33, NDUFA5P11, SCGB1D1, CHODL, VDAC1P13, UBE2B, MMP28, ACTBP1, NOD2, ANKRD13C, CH17-12M21.1, SLC9A9, BRAFP1, DNAJC19P9,
RBBP7, BRD10, NFE2L2, RP11-345J4.5, NSUN3, EXOC2, KLHL9, ARPC3P1, MON2, RP4-781L3.1, MRPS36P4, RTP3, PNPLA1, CTBP2P5, BOD1L1, RP11-29O13.1, MSH6, SMARCE1P2, HNRNPA1P72, VPREB3, ASCC1, BMS1P16, EIF3I, NPIPB4, INSL4,
USP33, RAB22A, CTD-2583A14.1, KANSL1L, SNRPCP6, RPS24P1, ZNF250, HESX1, MYOM1, AC109638.1, NUS1P1, SPRY3, SYNC, MPV17, RPL15P3, PTMAP8, CLMN, ETNK1, RPS7P9, MGP, SLC25A45, MYO16, CHSY1, TMEM11, NCOA3,
L3MBTL3, ST13P18, GNA11, RP11-613F7.1, SNX25, SIVA1, ZMAT4, SRP9P1, CH507-236L23.2, CH507-338C24.2, RPS3AP42, GS1-124K5.12, RP11-9L18.2, RPL19P13, HNRNPA3P8, PAPOLG, GSTM1, RPS26P56, ZFYVE1, RP11-351I24.3, MDM2, UGT1A11P, RP4-641G12.4, SH3TC1, RASSF5,
RP3-510O8.3, TNFSF14, RP11-548K12.6, PCNPP4, ZDHHC8BP, RPL13AP7, ZBTB1, ARPC3P2, AGAP7P, RP5-908D6.1, CALM2P2, ERV3-1, VPREB1, PLEKHG6, CTB-1I21.2, SCP2, OXA1L, RP11-1O2.2, ARSB, RPL21P24, CTNNA2, RP11-253E3.1, AC023449.2, GAPDHP20, B3GALNT1P1,
DENND4A, IGSF23, SHCBP1, EIF2B4, NAA16, CD27, ZBTB18, SLC35E2A, CCM2, ADGRA1, NPM1P12, C8orf76, RPL23AP37, RP11-1036F1.1, IGHJ4, VN1R2, RP11-471G13.2, ZNF696, AP000435.3, MRPL49P1, AC008074.1, ARHGEF4, CAPZA2, PJA2, FABP5P1,
RPL3P2, BCL10, RP11-545E8.1, ITIH1, RP11-216L13.16, PSMD6, C20orf144, MICU2, MCTP2, GALNT9, ZNF969P, PPP2R5E, SMARCE1, RPL23AP96, SELENOT, PHF20L1, RP11-941H19.1, ATP6V1D, NDUFA5, DCDC2, RP11-430C1.2, RP1-125I3.4, RP5-994D16.12, RP11-244F12.1, RP13-926M18.1,
RP11-25I15.1, NDUFB9, AC007365.4, PGCKA1, HMCES, RP11-23F23.3, HSPA14, CTB-50L17.14, CYB561D2, MRPL36, RP9, SEC63, HNRNPA1P53, TRMT61B, ELOB, NANOGP1, HNRNPA1P7, PTPRN, RNY4P13, APCDD1, PSMC1P11, ZNF835, SEPTIN4, RPL23AP89, RP11-606P2.1
